Intrauterine growth retardation-micrognathia-short stature-facial dysmorphism-rhizomelic shortening syndrome
Homo sapiens, Orphanet rare diseases and associated genes

A rare multiple congenital anomalies/dysmorphic syndrome characterized by intrauterine growth restriction, microcephaly, short stature, rhizomelic shortening and facial dysmorphism (including prominent forehead, downslanted palpebral fissures, bulbous nasal tip, large or prominent ears and notably severe micrognathia). Developmental delay is commonly reported, intellectual disability may also be present. Additional clinical features may include genitourinary malformations in males, transient liver dysfunction, glycosylation abnormalities, giant cell hepatitis, hepatoblastoma, and cataracts. Severity of the disease varies from mild to very severe which may lead to intrauterine death or stillbirth in some cases.

Identifier: ORPHA:659702
Parent terms: is a Malformation syndrome with short stature; is a Multiple congenital anomalies/dysmorphic syndrome-intellectual disability; is a Genetic multiple congenital anomalies/dysmorphic syndrome-intellectual disability; is a Genetic malformation syndrome with short stature

Associated genes (1):
- ARCN1 (archain 1 coat protein complex I subunit delta): disease-causing germline mutation(s) (loss of function), PMID:35300924
